# fibres

Organism: Homo sapiens
Source: Harmonizome dataset GeneRIF Biological Term Annotations
Set type: biological term
Association: gene-biological term associations from literature-supported statements describing functions of genes
Measurement: association by literature curation

Genes (43):
ABCC6 ACHE ACTA1 ACTN3 ADIPOQ ADIPOR1 ADIPOR2 APLP2 APOE CALB2 CASQ1 CASQ2 CHRM1 CLTC CTLA4 DYSF ELN FBN1 FKRP HTR1D ICAM1 MYH1 NGF OPA1 OXT
P2RX3 P2RX4 PAK1 SCN9A SLC2A3 SLC2A4 SV2C TACC3 TES TRPV1 TTR UTRN VCAM1 VIP VWF XPA XPO1 YAP1
